Protein kinase N family (PKN)
Homo sapiens, HGNC gene groups

The protein kinase N (PKN) family of serine/threonine protein kinases belongs to the AGC subfamily of protein kinases and is closely related to the protein kinase C (PKC) family. The PKN catalytic domains share approximately 50% sequence identity with the PKC family members. However, the N-terminal regulatory regions are radically different between the PKN and PKC kinases. All PKN family members exhibit three unique polybasic coiled-coil homology region 1 (HR1)-domains (also called antiparallel coiled-coil (ACC)-domains), which confer binding and regulation by the Rho family of small GTPases as well as a lipid regulated autoinhibitory C2-like domain. References: PMID:30742812.

Identifier: HGNC group 3494
Parent terms: subgroup of AGC family kinases

Members (3):
- PKN1 (protein kinase N1)
- PKN2 (protein kinase N2)
- PKN3 (protein kinase N3)
